HBP1 (HMG-box transcription factor 1)
Homo sapiens, ChEA3 tissue library, fibroblast

Content: genes co-expressed with the factor in samples of this tissue

Co-expressed genes (300):
STAT2, PTEN, YPEL5, BNIP3L, ANKRD10, TBL1XR1, ABCA1, TANK, PDCD4, CSNK1A1, DPYSL2, FTL, LAMP2, SDCBP, RAP2B, FAM114A1, KLHL24, FNIP1, ARRDC3, SEC22B, CHP1, IFNGR1, RP11-611O2.3, BICC1, TLK1,
FAM171B, PPP1CB, DECR1, CTTN, FTLP5, IFT20, C6orf62, PIP4K2A, BDH2, SAR1A, DUSP11, HADHB, IFITM3, DTWD1, ZC3H11B, B2M, TRAPPC3L, EEF1A1P2, TMEM263, ORAI3, TOB1, COMMD3-BMI1, LUM, FAP, FMO5,
NDUFV2P1, TAPBP, RNF13, ACTR10, FOS, TFPI, LEPROT, ADAM10, SDHD, RP11-362F19.2, EEF1A1P36, RUNX1T1, ZDHHC8BP, RRAGB, TMEM35B, ARID5B, SKP1, TCP11L2, SCP2, RPL32P29, ZNF442, PKIG, RP11-407P2.1, BNC2, PNPLA8,
LYL1, RP11-460G11.2, RPL3P9, ESD, KLHL28, HERPUD1, IFI16, MORF4L1, UBE2B, RPL7P61, CAMK2D, RP11-288E14.2, PRXL2C, TSPYL1, AC006386.1, AC012005.1, RP11-9D8.1, IFITM2, DCUN1D4, PMP22, MCEE, BNIP2, PTPN7, TMEM230, CDC26,
SERPINB1, MEIS1, N4BP2L2, CRBN, PARP9, WASHC3, SFTPB, RP11-111F16.2, CTD-2158P22.1, SLC30A4, IAH1, ETFRF1, ARB2A, MOSPD1, CDKL3, RPL3P12, FGF7, RPL7P12, CACUL1, ADH5, POTEH, PLD1, SERINC3, UBE2L6, SCFD1,
SLC35A1, RPL7P8, RP11-466F5.6, COMMD3, OAT, TP53INP1, PDXDC2P, BLOC1S3, C1orf56, TRAPPC6A, CASP1, DENND10, CTC-278L1.1, CHURC1, MPV17, RP11-74M13.4, LAP3P2, LMBRD1, EIF2S3, RP11-510M2.7, STOM, NFIA, ASAH1, RPL23AP74, IGBP1,
SNAP23, SCPEP1, RPL3P10, DRAM2, CAPZA1, ARL6IP5, RNASEL, RP11-234B24.6, RP11-153M7.1, RPL15, AK9, HECA, EMC2, ZMYM5, COPS5, PHACTR2, IDI1, RBMS3, KAT6B, SH3BGRL, PCDHGA8, SNX2, RP11-778D9.4, MSMO1, GOLPH3L,
CYP51A1, ZFAND6, RPL3P5, SLC47A2, RAB33B, L3MBTL3, ATRAID, RNASE4, TCEAL8, PRPF39, SMPDL3A, TMEM128, MIER1, RP11-64K7.1, RP11-254A17.1, RPL3P8, TMEM126B, EEF1A1P25, ADH5P4, TRPV3, SLC39A11, TXNL1, CAPZA2, THUMPD1, REV3L,
SDCBPP2, ZFAND1, GABARAPL2, DNAJC3, COX7A2L, RPS16P9, RARS2, BET1, SGCE, TM2D1, RP11-113D6.10, PCMTD2, CREBRF, RP11-278L15.6, POTEC, AP002962.1, ECH1, SMIM14, TRIAP1, RP11-85G20.1, ADD3, ANXA4, IGDCC4, EGR1, RP11-572P18.1,
PHYH, RPS3AP47, FTLP2, PPCS, ZFX, TMEM60, MGST1, PXK, GAPDHP74, RP11-57G10.1, RPL7P32, MRPS36P1, PCNP, TRA2A, DYNLT3, ANKRD29, RAB18, ING4, IDH1, LINC03124, CASP7, RP11-62E14.2, CFAP97D1, C2CD4A, TRIM5,
RP11-247I13.3, MARCKS, ZNF662, SPATA6, CCNG1, SDCBPP3, TMBIM4, RP11-43D4.2, PDGFRA, OMA1, MDS2, UNC50, EEF1GP1, EEF1A1P8, EIF1B, HSD17B11, PAN3, MTPAP, NFE2L2, TMEM59, DAD1, RWDD2B, WIPI1, FTLP1, HYAL4,
EEF1A1P34, JAK3, FBXL20, RPL7P44, GGT6, RPL7P33, BECN1, LILRB5, ATP6AP2, SEC31A, RMDN1, OSTC, SLC41A2, CAT, CTD-2015H6.2, ATRX, ZCCHC7, UTS2B, ARNT, ANKRD28, HSPE1-MOB4, CNEP1R1, RP11-353H3.1, MGST3, MTCO1P19
